Disease: syndromic X-linked intellectual disability 34
Species: Rattus norvegicus
Database: Rat Genome Database disease ontology annotations
Description: A syndromic X-linked intellectual disability characterized by delayed psychomotor development, intellectual disability, impaired speech, dysmorphic facial features, and mild structural brain abnormalities, including thickening of the corpus callosum that has material basis in mutation in the NONO gene on chromosome Xq13.
Identifier: DOID:0060817
Synonyms: macrocephaly-intellectual disability-left ventricular non compaction syndrome; MENTAL RETARDATION, X-LINKED, SYNDROMIC, MIRCSOF-LANGOUET TYPE; MRXS34; MRXSML; syndromic X-linked intellectual developmental disorder 34; syndromic X-linked mental retardation 34
Parent terms: is a syndromic X-linked intellectual disability
Evidence codes: ISO sequence orthology

Genes annotated directly (1):
- Nono (non-POU domain containing, octamer-binding): ISO from OMIM; ISO from ClinVar PMID:25741868
